Organism: Danio rerio
Source: Gene Ontology annotations
Aspect: biological process
Evidence codes: IBA biological aspect of ancestor; IDA direct assay; IMP mutant phenotype

Genes annotated directly (4):
- dact2 (dishevelled binding antagonist of beta catenin 2): involved in, IDA PMID:15459392; IBA
- ldb2a (LIM domain binding 2a): acts upstream of or within, IMP PMID:25665164
- ncln (nicalin): involved in, IMP (part of determination of left/right asymmetry in lateral mesoderm) PMID:15257293
- nomo (nodal modulator): involved in, IMP (part of determination of left/right asymmetry in lateral mesoderm) PMID:15257293

GO term: negative regulation of nodal signaling pathway
Any process that stops, prevents or reduces the frequency, rate or extent of nodal signaling pathway.
Identifier: GO:1900108
Synonyms: down regulation of nodal signaling; down regulation of nodal signaling pathway; down-regulation of nodal signaling; down-regulation of nodal signaling pathway; downregulation of nodal signaling; downregulation of nodal signaling pathway
Parent terms: is a negative regulation of activin receptor signaling pathway; is a regulation of nodal signaling pathway
Regulates: negatively regulates nodal signaling pathway
